Organism: Homo sapiens
Source: ChEA3 tissue library, urinary
Content: genes co-expressed with the factor in samples of this tissue

Co-expressed genes (300):
KIAA2012, CYB5R5, GALR1, ZNF670-ZNF695, CTCFL, OLA1P3, ALG11, MYLK3, CCDC125, CCDC122, C12orf76, C4BPB, CFAP92, RP11-169L17.3, C8orf34, PPP5D1P, LCN15, TTC7B, ZNF470, C12orf60, KIR3DX1, AC008072.1, CSMD3, HNRNPA1P54, AL023806.1,
KCNV1, CMSS1, RP5-1000K24.2, ZNF519, REDIC1, WTIP, INO80C, KIAA1328, KLRD1, GADL1, KCNB1, PRDM7, SLFN12L, CFAP69, STK33, CYB5R4, KIF6, LCLAT1, NWD1, MTRFR, TEX9, RPL3L, GOLGA6L22, CCDC30, CLN5,
RPAP2, DELEC1, NOPCHAP1, ZNF774, DNAH3, GLB1L3, ZC3H11D, TPH2, HELB, ZSCAN30, AKR1B15, SPATA6L, FGF13, UNC80, EFCAB6, SRD5A1, RP11-10O17.1, EPPIN, SLC35D4, CRYBB2P1, LINC02898, ALG9, FOXD4L5, WHAMMP3, TMC2,
ASTN2, RP11-455G16.1, MIPOL1, HTN3, PCDHA4, RP11-526A4.1, GTF2IP7, CA5B, RPS6KL1, AGBL1, IGFL4, SLC4A5, SLC27A5, TMEM236, NOS2P3, RP1-76C18.1, FAM135B, TOGARAM2, HTRA4, FAM186A, HTN1, CORIN, RP11-74M13.4, RP11-307A17.2, CCDC144A,
SLC22A25, NEGR1, CTD-2554C21.2, CAPS2, AP002962.1, GNRHR2, RGSL1, CCDC169, TMEM182, SOD2, ZNF225, SULT1B1, REXO1L1P, AC073333.1, ZNF37BP, CEP43, TMEM212, GPR26, AC004813.1, INTU, ZNF429, ANKRD20A19P, CTD-2311M21.2, POTEC, PDE12,
ATXN3, RP11-111M22.2, SLC24A4, CFAP107, ASB3, EYS, RILPL2, FAM241A, WHAMMP2, PATE4, RDH16, XRCC2, NUBPL, ZNF549, ZDHHC15, SHC4, TRAPPC3L, CSPG4P12, SCART1, KCNE4, ZNF585A, PARP15, SLC25A45, RP11-308D16.2, CHRNB4,
TCAF2, UTS2B, KCTD19, RP11-551L14.4, MTO1, SERPINA10, LRRTM4, FAM47E, OPRD1, LINC00680, RP11-749H20.3, WDPCP, RNFT2, PUS7L, ZKSCAN3, DYNAP, USP29, CLLU1, ZNF568, MED9, DNAH2, C2orf81, KYNU, KPNA5, OR7D2,
STK3, RP5-1063M23.3, DMBT1L1, EFCAB5, ZNF471, ZNF788P, ASB4, NPFFR1, AP4S1, ERVW-1, FAM228B, ADAMTSL3, NXNL2, SLC25A53, RP11-386I23.1, RP11-536C10.3, AC008132.13, TRABD2A, RP11-402K9.1, RASEF, SAG, GOLGA8R, SLC4A8, STK31, PDE6A,
OPRM1, GRM4, XKR4, CDKL5, KCNMB1, LPAL2, CATSPERB, AL136097.1, SHISA9, SPINK9, SLC26A8, DCDC1, TCEANC2, EFCAB3, ATP10B, RP1L1, SV2C, PGA3, OR7E94P, KCNA7, ACBD7, RP11-726G1.1, CYP46A1, FAM221A, MCF2L2,
CCDC90B, PXMP4, PLEKHD1, ACSF3, RP11-484L7.2, ZNF37A, TBC1D29P, CSMD2, ADCY2, SPP2, FRK, SUCLG2P4, EPS15P1, ZNF780A, PAAF1, RP11-646I6.3, ARL10, DPY19L2P2, FAM9C, LDHAL6CP, GRAMD4P3, LYRM7, TTC16, SEPTIN14, POU5F2,
EFHC1, WDR87, ANKRD30BP2, ODF2L, RP11-47I22.4, AC017081.1, AC017081.3, METTL8, FAR2P1, C4orf36, TPTE2P2, TECRL, SFT2D2, KHDC1, TPRXL, PRLHR, ZNHIT3, CEP126, ALPK1, ZAN, RP11-586D19.1, ZNF19, USP33, VNN3P, CTD-2206N4.4,
DDHD1, ORC4, SPATA31D1, FBXO15, L2HGDH, CIMIP5, COL20A1, SSTR2, FRMPD2, CEP89, MGAT4C, AF111168.1, NEDD4, FTO, GK5, SLC22A20P, SPATA31D5P, ZNF26, DLEU1, FBXO24, HINFP, GVQW1, NIBAN3, ZNF490, WFDC1

Transcription factor: ZNF200 (zinc finger protein 200)
